# ductus arteriosus closure

Organism: Xenopus tropicalis
Source: Gene Ontology annotations
Aspect: biological process
Evidence codes: ISS sequence or structural similarity

The morphogenesis process in which the ductus arteriosus changes to no longer permit blood flow after birth. The ductus arteriosus is the shunt between the aorta and the pulmonary artery which allows blood to bypass the fetus' lungs.

Genes annotated directly (1):
- tfap2b (transcription factor AP-2 beta): acts upstream of or within, ISS

Identifier: GO:0097070
Parent terms: is a artery morphogenesis
